Organism: Macaca mulatta
Source: Gene Ontology annotations
Aspect: molecular function
Evidence codes: IBA biological aspect of ancestor; IEA electronic annotation

Genes annotated directly (1):
- FCSK (fucose kinase): enables, IEA; IBA

GO term: fucokinase activity
Catalysis of the reaction: L-fucose + ATP = beta-L-fucose 1-phosphate + ADP + 2 H+.
Identifier: GO:0050201
Parent terms: is a kinase activity; is a phosphotransferase activity, alcohol group as acceptor
